lateral plasma membrane
Rattus norvegicus, Gene Ontology annotations

The portion of the plasma membrane at the lateral side of the cell. In epithelial cells, lateral plasma membranes are on the sides of cells which lie at the interface of adjacent cells.

Identifier: GO:0016328
Parent terms: is a cellular anatomical structure; part of plasma membrane
Aspect: cellular component
Evidence codes: EXP inferred from experiment; IBA biological aspect of ancestor; IDA direct assay; IEA electronic annotation; ISO sequence orthology; ISS sequence or structural similarity

Genes annotated directly (29):
- Abcc6 (ATP binding cassette subfamily C member 6): located in, IDA PMID:10692506; IEA
- Apc (APC regulator of WNT signaling pathway): located in, IDA PMID:8638125; ISO
- Arl2 (ARF like GTPase 2): located in, ISS
- Ceacam1 (CEA cell adhesion molecule 1): located in, EXP PMID:7774714; IEA
- Cldn1 (claudin 1): located in, IDA PMID:11159859; IEA; ISO
- Cldn3 (claudin 3): located in, IDA PMID:19929946; IEA; ISO
- Cldn4 (claudin 4): located in, IDA PMID:17375208; IEA
- Cldn5 (claudin 5): located in, IDA PMID:19929946; IEA
- Cldn7 (claudin 7): located in, IDA PMID:17853415; IEA; ISO
- Ctnnb1 (catenin beta 1): located in, IDA PMID:12960056; ISO
- Dlg1 (discs large MAGUK scaffold protein 1): located in, IDA PMID:8638125; IEA; ISO
- Drd2 (dopamine receptor D2): located in, IDA PMID:10391935
- Dsg1 (desmoglein 1): located in, IDA PMID:15530549
- Dsg2 (desmoglein 2): located in, IDA PMID:15530549
- Epcam (epithelial cell adhesion molecule): is active in, IBA | located in, IDA PMID:16054130; IEA; ISO
- Gjb1 (gap junction protein, beta 1): located in, IDA PMID:12388089
- Gjb2 (gap junction protein, beta 2): located in, IDA PMID:12388089
- Jup (junction plakoglobin): located in, IDA PMID:10335358
- Kcnb1 (potassium voltage-gated channel subfamily B member 1): located in, IDA PMID:8978827; IEA
- Mpp7 (MAGUK p55 scaffold protein 7): located in, ISS; IEA
- Mtcl1 (microtubule crosslinking factor 1): is active in, IBA | located in, ISO
- Myh9 (myosin, heavy chain 9): located in, IDA PMID:19117932
- Myo1a (myosin IA): located in, ISS; ISO
- Ocln (occludin): located in, IDA PMID:22001439
- Pkd1 (polycystin 1, transient receptor potential channel interacting): located in, IDA PMID:11336705
- Rab13 (RAB13, member RAS oncogene family): located in, ISS; ISO
- Slc26a5 (solute carrier family 26 member 5): located in, EXP PMID:11125015; IDA PMID:11867734; IEA; ISO
- Tacstd2 (tumor-associated calcium signal transducer 2): is active in, IBA | located in, ISS; ISO
- Tbcd (tubulin folding cofactor D): is active in, IBA | located in, IEA

Genes annotated directly: located in, ISO (20):
Akap7, Erbb3, Tmem114, C1qtnf5, Gpsm2, Mpp4, Atp1b2, Ank3, Axin1, Gja1, Numa1, Prickle2, Cldn12, Ppp2r1a, Abcc1, Cldn18, Myo1c, Atp1a1, Sptan1, Scn5a

Genes annotated directly: located in, IEA (10):
Cldn22, Cldn10, Cldn14, Cldn9, Cldn2, Cldn6, Cldn8, Cldn20, Cldn24, Cldn19

Genes annotated directly: located in, IEA; ISO (24):
Dvl1, Slc6a9, Nkd2, Slc26a7, Cdh1, Coro1c, Slc16a3, Slc16a1, Vangl1, Fzd3, Ptpro, Dvl2, Nsg1, Anxa9, Iqgap3, Fgf13, Cldn15, Slc30a5, Iqgap1, Atp1b1, Gna12, Vangl2, Slc12a2, Ppl

Genes annotated directly: located in, ISS; IEA; ISO (5):
Atp6v1b1, Mark2, Anxa1, Slc22a1, Popdc1
